# acetylcholine-gated monoatomic cation-selective channel activity (GO:0022848)

Organism: Homo sapiens
Source: miEAA, GO Annotations indirect mature

microRNAs (92):
hsa-miR-148a-3p hsa-miR-590-3p hsa-miR-6765-3p hsa-miR-3941 hsa-miR-1228-3p hsa-miR-6131 hsa-miR-7703 hsa-miR-6731-5p hsa-miR-939-3p hsa-miR-129-5p hsa-miR-4423-5p hsa-miR-3192-5p hsa-miR-759 hsa-miR-4270 hsa-miR-7-5p hsa-miR-2115-5p hsa-miR-6512-3p hsa-miR-4701-5p hsa-miR-661 hsa-miR-6827-5p hsa-miR-6848-3p hsa-miR-6729-5p hsa-miR-3663-5p hsa-miR-6791-5p hsa-miR-329-3p
hsa-miR-30c-1-3p hsa-miR-4781-3p hsa-miR-335-5p hsa-miR-6792-3p hsa-miR-199b-5p hsa-miR-4735-5p hsa-miR-766-3p hsa-miR-6720-5p hsa-miR-1182 hsa-miR-152-3p hsa-miR-216b-3p hsa-miR-4521 hsa-miR-4524b-3p hsa-miR-4794 hsa-miR-362-3p hsa-miR-664a-5p hsa-miR-615-3p hsa-miR-148b-3p hsa-miR-744-3p hsa-miR-199a-5p hsa-miR-6501-5p hsa-miR-4292 hsa-miR-30c-2-3p hsa-miR-603 hsa-miR-3668
hsa-miR-1233-3p hsa-miR-648 hsa-miR-4639-3p hsa-miR-4441 hsa-miR-1825 hsa-miR-1304-3p hsa-miR-10a-5p hsa-miR-4732-5p hsa-miR-132-3p hsa-miR-644a hsa-miR-4524a-3p hsa-miR-4474-3p hsa-miR-508-5p hsa-miR-8085 hsa-miR-1291 hsa-miR-4649-5p hsa-miR-8485 hsa-miR-122b-5p hsa-miR-6775-3p hsa-miR-6749-3p hsa-miR-4691-5p hsa-miR-6849-3p hsa-miR-466 hsa-miR-6878-5p hsa-miR-181a-5p
hsa-miR-4687-5p hsa-miR-6754-5p hsa-miR-1303 hsa-miR-4486 hsa-miR-4672 hsa-miR-98-5p hsa-miR-3149 hsa-miR-3171 hsa-miR-6873-5p hsa-miR-4775 hsa-miR-6794-3p hsa-miR-142-3p hsa-miR-514b-5p hsa-miR-3925-3p hsa-miR-6843-3p hsa-miR-141-5p hsa-miR-6788-5p
